Gene set: TE6
Species: Homo sapiens
Database: Harmonizome dataset DepMap CRISPR Gene Dependency
Description: Esophageal Squamous Cell Carcinoma cell line (Cancer Dependency Map)
Link: https://depmap.org/portal/cell_line/ACH-000605
Set type: cell line
Association: gene-cell line associations by sensitivity of cell line to gene knockdown
Measurement: relative cell proliferation

Genes (686):
CASQ2, HIBADH, CRACR2A, SYN1, WNT2B, PNPLA1, CTSC, NRN1, ZNF768, C8B, ABHD2, PROK1, GSTM5, PLSCR2, MMP2, CD101, H1-10, TRPM6, NOTCH2, HBEGF, SIGLEC6, ANO1, HOXD4, ALDH1B1, RAB8A,
MEST, SDCBP, TEX14, ADSS1, DSC1, TAOK2, TAS2R14, B4GALNT3, HOXA5, CCNO, EEIG2, SEMA7A, FBXL14, MYEOV, FGR, SCN8A, CSF1, VSX1, TRIM45, EMB, STEAP1, OR5B17, L3HYPDH, TULP3, SLC7A7,
PPM1J, VWA7, PCGF5, SYPL2, KMT5C, GPR12, TOR1A, VANGL1, AGPAT2, C1orf53, ACOT8, ROM1, METTL21C, LRP2BP, STIM2, GSTM4, PPP1R13B, SLC43A1, TANK, ZNF346, AKAP8, RASL11A, SORT1, STRIP2, CTTNBP2NL,
OR10R2, TSLP, COXFA4L2, CXCL14, SLC25A43, SIKE1, CCDC124, SSH2, EFCC1, SLC16A4, CUBN, KRT80, SERPINB13, SPMIP3, ATCAY, ATXN7L2, ADAMTSL3, MINDY4, LCMT2, PNKD, ZNF22, CWF19L1, STMN3, ACBD3, CYP2B6,
CARHSP1, SLC25A27, FOS, UQCC6, FRMD6, TDRD7, PON2, CRISPLD2, RIPK4, GNAO1, CFAP206, CYB561D1, CIMAP1D, SP8, C1QTNF1, OVGP1, PTGS1, MPIG6B, MS4A10, PTPN18, RPGRIP1L, FASTKD2, CDH7, DENND2C, C16orf96,
SAMD15, TBX4, STS, MON1B, ZC2HC1C, EPPIN, TAPT1, KIF26A, BTBD10, PDE1C, MXD1, OR5B3, SNTB2, GPX2, SLC22A2, WNT16, MAP6D1, ADRA1D, KICS2, SOX2, TRIM31, FNDC7, FLNC, LRRC55, SH2D7,
MYH11, H4C3, BORCS7, ZNF385B, JPH1, RFPL1, DUSP18, MMP17, FGF23, CDR2L, PRELID3A, DNAAF9, ABHD8, KIF21B, OPHN1, NKAPL, SOCS4, CCDC87, MST1R, EHD3, THAP7, CXCL3, IRF2BPL, KRTAP21-2, MOBP,
NR2E1, PRX, KANK3, IFT70A, HOXD11, EEA1, ITGA1, CPEB1, SFT2D1, TMEM60, TTC17, SPATA31F1, DNAJC15, SLC6A5, ATOSA, HTRA2, TRIM9, LPO, COQ10A, CACNA2D4, CALML5, CMTM8, PCDHA11, IL9, ADCY9,
B3GNT5, ZNF547, PSRC1, NOS1, HPS5, XXYLT1, CDS1, HMGA2, IFT43, IGDCC3, NUDT16, LMBRD1, DNAJB11, SPATA20, OR2A5, FAM3A, NFE2L2, HLF, FBXO31, GALNT12, SAXO2, TYW3, CD200R1, TP53TG5, ST6GAL2,
MPHOSPH9, PLD1, CORO6, B4GALT3, LOXL2, SPAG8, EDIL3, EMP3, MFNG, KCNA7, PTGIS, TMEM33, FAM43B, SACK1F, RNF212, OR5F1, CCDC169, UTF1, GDAP2, FHL1, ASTN1, RASEF, ZNF263, BCL2L15, CNTN2,
SLC5A7, RAB4A, EHD2, SLC22A15, MMP19, C2orf76, TEX38, ACVR2B, MGARP, ARHGEF26, KIAA1549, SYTL4, OTP, AIFM3, IL4R, SVEP1, ZNF83, SYDE1, ECE1, IGFBP3, DRC11, RAB23, SGCE, SMPD1, ADAM21,
CDR2, BPNT1, CHST1, DNAJC10, EMC9, CCL1, GNAI3, LGALS13, AIF1, PTPN22, HOXC4, FOXL2NB, LVRN, SMPX, REM2, GFPT2, CFAP276, IFIT2, CHI3L2, VDAC3, SGPP1, FRMPD1, KCNA10, SFRP4, SELENOW,
RAPGEF5, ITGA9, PWWP2A, ABHD13, TEK, IGSF3, BRSK2, PTGR1, ARHGEF33, RNF139, ESX1, ACOT4, DGCR6, DRAM2, NUMB, LGALS14, TACSTD2, WDR47, L3MBTL1, PPM1H, UGDH, OR9G1, REG4, ANKRD37, SLC19A3,
PARPBP, FMNL2, CIB3, MICOS13, ULBP2, BHMT, MAST3, NRN1L, SLC32A1, SLC47A2, CAPRIN1, ABHD15, P2RX3, HECW1, CXCL16, ERBB3, ANKEF1, IHO1, CALHM6, GALC, CLEC4F, HOXB8, AP1S3, ITIH6, FBXO41,
SNX12, ACSBG1, PRLR, CARNS1, SLC6A17, STRA6, MAFG, FLACC1, RUSC1, HFE, CTNND1, BCO2, NLGN4X, ANKRD13A, SLFN12, ACTL8, WASHC2A, HSD3B1, AP1M2, KRT6C, HOXD9, OR2D3, TMEM139, PTGFR, LYZ,
ANXA8L1, KCNC4, MFSD1, KRTAP13-3, CPA4, ADH1B, FYN, UBL4B, MAIP1, STARD10, FBXL6, COA1, TEKT2, ESRRB, PYDC1, NXNL2, HOXA11, BMF, TMEM177, CPLANE2, YWHAB, OR10AG1, FADD, DRG2, STARD4,
HNMT, GPATCH2L, HEATR4, SLC7A14, ERCC6L2, ZBTB47, IRF6, NOS3, TSNARE1, PRAMEF12, CRABP2, NAA16, SPATA2, SPAST, PARL, CTSV, RMDN2, BLTP3A, NOD1, KIAA0586, CLPSL1, MGST2, NXNL1, REEP1, ALPL,
DRD3, MVB12A, NWD1, PLEKHA4, SLC13A3, PSG4, SLC46A3, KCNN1, CDKN2A, FGF6, TRMO, PPP1R16B, LAMTOR5, ZNF414, HTR2C, MOK, EMD, NUDT9, TNNI3K, DCAF10, TSPAN33, GSTK1, MTHFSD, PITX1, DENND2A,
KLK13, WDTC1, CES5A, NGF, GOLGA6B, SIX1, RAB11FIP2, ARSA, ATPAF1, HEMK1, ANGEL1, NAF1, AKNAD1, CARD8, TMEM97, BCAS3, UGT1A1, UBN2, LBH, LOXL1, ARG2, GAPVD1, OXSR1, PTPRM, MYH15,
ERBB2, CDKN1C, SLC6A12, JAKMIP2, UBE2QL1, CFAP184, RAD51AP1, SLCO5A1, TKFC, SPATA13, B3GALT1, UGCG, LIX1, RPUSD3, CAPN2, SNX33, OR8G5, ZSWIM1, CYB5R2, TENT4B, RPRML, LAPTM4B, ZNF462, CPAMD8, PCDHA4,
ISLR, MAP7D1, PRR19, SNPH, WNT5B, MSMB, GATM, BICD1, H3C7, ACTL7B, VMO1, NAT8, KRT77, EML4, DSG2, PDP1, GPR34, RNASE11, ZNF675, TIMM17A, NUTM2G, RBMS2, TMTC2, ADCY3, SLC33A1,
IFI44, CDK20, WFDC9, GRIK4, LRRC10B, GSTM2, MYBPHL, LHX6, SIGMAR1, LONRF2, ZNF530, TM9SF2, RHOC, HS6ST2, FAM228A, PSD4, TMEM101, FREM2, SYT8, MTFP1, NIPA2, ABHD5, ZSCAN5A, MRAS, TK2,
DESI1, DLEC1, ZNF148, RABEP2, HOXD10, VWDE, TSPAN14, CDX4, TIMM8A, KCNA3, MB21D2, CEBPD, TIGD7, UBXN11, FAM184A, TECPR2, PYROXD2, CHURC1, GOPC, METRN, KRT35, CATSPER1, SIGLEC10, PGLS, TRIM60,
FYB1, NT5DC2, JPT1, PRKACA, BABAM1, TP63, OR7C1, PBX2, PSPH, SHC4, DCXR, ATP7A, DAP, KCNJ9, NDST3, RIC3, KIF9, ZNF579, ERCC5, NME5, AP3B2, FAT2, C2orf68, LHCGR, ERC1,
TAS2R46, MT1F, THUMPD2, ADGRE2, NFE2L3, MEFV, RCVRN, MMP3, DSG1, NRBF2, METTL27, TEX19, FGF7, ZNF580, VASH2, ZNF780B, ELSPBP1, UNC13A, APOBEC3B, PPP1R18, RABL2A, ITLN1, ARK2C, COL5A1, TMEM126A,
ZSWIM4, PRSS8, CLCA2, NISCH, DLX4, CMC2, PGLYRP2, CYP4F3, STC1, SH3BP4, BIRC6, CASTOR1, ALDH6A1, ATP6V0E2, SH2D3A, HSPBP1, PCIF1, HOXB9, PTCH1, DSC3, TMEM38A, FOXN2, TTC22, AK7, LDLRAD1,
NIPA1, KCNH3, HOXC10, EML6, RANGRF, SERTM1, CPT1B, MAMSTR, POC1A, SMARCA1, OPTC, FAM47E, PGLYRP1, SPINDOC, TBC1D8B, DNAJC6, ALPK1, AK3, GUCY2C, SLC1A6, SLC6A2, SPARC, POU3F3, EPS8L3, FAIM,
MYH2, TRIM39, RFX8, GSTT2B, CACUL1, USP51, APH1A, TMPRSS2, CCDC69, TRPA1, ISYNA1
